Organism: Caenorhabditis elegans
Source: Alliance of Genome Resources curated wild-type expression

Genes expressed here (33):
- alr-1 (Homeobox ARX homolog alr-1): (L4 larva Ce, in situ reporter) PMID:32814896
- ced-10 (Ras-related protein ced-10): (Nematoda Life Stage, in situ reporter) PMID:11714673
- ceh-100 (Homeobox domain-containing protein): (L4 larva Ce, expression assay) PMID:32814896
- ceh-18 (Homeobox protein ceh-18;POU domain protein): (L4 larva Ce, in situ reporter) PMID:32814896
- ceh-21 (Homeobox protein ceh-21): (L4 larva Ce, in situ reporter) PMID:32814896
- ceh-30 (Homeobox protein ceh-30): (L4 larva Ce, in situ reporter) PMID:32814896
- ceh-38 (Homeobox protein ceh-38;One cut domain family member): (L4 larva Ce, in situ reporter) PMID:32814896
- ceh-39 (Homeobox protein ceh-39): (L4 larva Ce, in situ reporter) PMID:32814896
- ceh-41 (Homeobox domain-containing protein): (L4 larva Ce, in situ reporter) PMID:32814896
- ceh-44 (Homeobox protein cut-like ceh-44): (L4 larva Ce, expression assay) PMID:32814896
- ceh-48 (One cut domain family member): (L4 larva Ce, in situ reporter) PMID:32814896
- ceh-58 (Homeobox domain-containing protein): (L4 larva Ce, expression assay) PMID:32814896
- ceh-74 (Homeobox domain-containing protein): (L4 larva Ce, in situ reporter) PMID:32814896
- ceh-82 (Homeobox domain-containing protein): (L4 larva Ce, in situ reporter) PMID:32814896
- ceh-88 (Homeobox domain-containing protein): (L4 larva Ce, in situ reporter) PMID:32814896
- ceh-89 (Homeodomain-only protein): (L4 larva Ce, expression assay) PMID:32814896
- dkf-1 (Serine/threonine-protein kinase dkf-1): (Nematoda Life Stage, in situ reporter) PMID:16613841
- dop-3 (Dopamine receptor 3): (Nematoda Life Stage, in situ reporter) PMID:33378642
- dve-1 (Homeobox protein dve-1): (L4 larva Ce, in situ reporter) PMID:32814896
- egl-5 (Homeobox protein egl-5): (L4 larva Ce, in situ reporter) PMID:32814896; (Nematoda Life Stage, in situ reporter) PMID:35226663
- flp-3 (TPLGTMRF-amide): (dauer larva Ce, in situ reporter) PMID:33378642
- ina-1 (Integrin alpha ina-1): (L4 larva Ce, in situ reporter) PMID:31461926
- kin-20 (Casein kinase I isoform delta): (L1 larva Ce, in situ reporter) PMID:31910362; (L2 larva Ce, in situ reporter) PMID:31910362
- lin-41 (Protein lin-41): (Nematoda Life Stage, expression assay) PMID:35622497
- npr-1 (Neuropeptide receptor npr-1): (Nematoda Life Stage, in situ reporter) PMID:11896167
- nsy-7 (Transcription factor nsy-7): (L4 larva Ce, in situ reporter) PMID:32814896
- sng-1 (Synaptogyrin homolog 1): (Nematoda Life Stage, in situ reporter) PMID:21689733
- unc-25 (Glutamate decarboxylase;Glutamate decarboxylase 1): (Nematoda Life Stage, expression assay) PMID:27740909; (Nematoda Life Stage, in situ reporter) PMID:10414952; 2 more
- unc-30 (Homeobox domain-containing protein;Homeobox protein unc-30): (L4 larva Ce, in situ reporter) PMID:32814896
- unc-46 (Lysosome-associated membrane glycoprotein 5): (Nematoda Life Stage, in situ reporter) PMID:33378642; (Nematoda Life Stage, in situ reporter) PMID:27740909
- unc-47 (Vesicular GABA transporter): (Nematoda Life Stage, in situ reporter) PMID:10414952; (Nematoda Life Stage, in situ reporter) PMID:27740909; 1 more
- unc-55 (Nuclear hormone receptor unc-55): (Nematoda Life Stage, in situ reporter) PMID:23376536
- zag-1 (Zinc finger E-box-binding homeobox protein zag-1): (L4 larva Ce, in situ reporter) PMID:32814896

Structure: VD13
Ventral cord motor neuron, innervates ventral body muscles, probably reciprocal inhibitor
Identifier: WBbt:0004585
Parent terms: is a VD neuron; is a preanal ganglion neuron
